Organism: Danio rerio
Source: ZFIN single-gene phenotypes, by affected structure or process
Aspect: zebrafish anatomy

Genes whose perturbation gives this phenotype (9):
- buc (bucky ball): (physical object quality) buc<p106re/p106re> ZDB-PUB-090309-1; (spatial pattern) buc<p106re/p106re> ZDB-PUB-160217-1; (increased distribution) buc<p106re/p106re> ZDB-PUB-160217-1
- ddx5 (DEAD-box helicase 5): (increased amount) ddx5<uy210/uy210> ZDB-PUB-200904-3
- epg5 (ectopic P-granules 5 autophagy tethering factor): (decreased amount) epg5<ia31/ia31> ZDB-PUB-190227-20
- grip2a (glutamate receptor interacting protein 2a): (pole plasm increased distribution) grip2a<p06ucal> ZDB-PUB-160217-1
- gsdf (gonadal somatic cell derived factor): (increased amount) gsdf<b1279/b1279> ZDB-PUB-170901-4
- macf1a (microtubule actin crosslinking factor 1a): (endoplasmic reticulum mislocalised) macf1a<p6cv/p6cv> ZDB-PUB-100910-17; (cytoplasm mislocalised) macf1a<p6cv/p6cv> ZDB-PUB-100910-17; (central region mislocalised) macf1a<p6cv/p6cv> ZDB-PUB-100910-17; 3 more
- npm2a (nucleophosmin/nucleoplasmin, 2a): (cortical granule decreased size) WT + CRISPR1-npm2a + CRISPR2-npm2a + CRISPR3-npm2a ZDB-PUB-181114-22; (cortical granule increased amount) WT + CRISPR1-npm2a + CRISPR2-npm2a + CRISPR3-npm2a ZDB-PUB-181114-22
- npm2b (nucleophosmin/nucleoplasmin, 2b): (cortical granule increased amount) WT + CRISPR1-npm2b + CRISPR2-npm2b + CRISPR3-npm2b ZDB-PUB-181114-22; (cortical granule decreased size) WT + CRISPR1-npm2b + CRISPR2-npm2b + CRISPR3-npm2b ZDB-PUB-181114-22
- wwtr1 (WW domain containing transcription regulator 1): (chorion micropyle formation arrested) wwtr1<fu55/fu55> ZDB-PUB-181018-2

Phenotype: oocyte stage II
Oocyte part of stage II ovarian follicle.  The stage II oocytes are characterized by the presence of cortical alveoli, a tripartite zona radiata (vitelline envelope), and a central germinal vesicle.
Identifier: ZFA:0001565
Synonyms: cortical-alveolar oocyte; oocytes stage II; Stage 2 oocyte
Parent terms: is a oocyte; part of ovarian follicle stage II
